Organism: Homo sapiens
Source: Harmonizome dataset Kinase Library Tyrosine Kinome Atlas
Set type: kinase
Association: substrate-kinase associations from high-thorughput and low-thoroughput phosphoproteomics data
Measurement: protein expression by mass spectrometry

Genes (100):
- CHD2 (chromodomain helicase DNA binding protein 2)
- EHD1 (EH domain containing 1)
- UBE2E3 (ubiquitin conjugating enzyme E2 E3)
- UBE2E2 (ubiquitin conjugating enzyme E2 E2)
- UBE2E1 (ubiquitin conjugating enzyme E2 E1)
- IPO9 (importin 9)
- FDFT1 (farnesyl-diphosphate farnesyltransferase 1)
- LSM14B (LSM family member 14B)
- POLR2E (RNA polymerase II, I and III subunit E)
- TEX2 (testis expressed 2)
- NCKAP5 (NCK associated protein 5)
- SMG8 (SMG8 nonsense mediated mRNA decay factor)
- MYO1B (myosin IB)
- CNOT9 (CCR4-NOT transcription complex subunit 9)
- HDAC6 (histone deacetylase 6)
- GCHFR (GTP cyclohydrolase I feedback regulator)
- CYP19A1 (cytochrome P450 family 19 subfamily A member 1)
- DOK3 (docking protein 3)
- HNRNPA0 (heterogeneous nuclear ribonucleoprotein A0)
- DAPP1 (dual adaptor of phosphotyrosine and 3-phosphoinositides 1)
- UBA7 (ubiquitin like modifier activating enzyme 7)
- RTN3 (reticulon 3)
- ADCY7 (adenylate cyclase 7)
- SNUPN (snurportin 1)
- FCMR (Fc mu receptor)
- LRIG2 (leucine rich repeats and immunoglobulin like domains 2)
- BCAS2 (BCAS2 pre-mRNA processing factor)
- LANCL1 (LanC like glutathione S-transferase 1)
- GIMAP1 (GTPase, IMAP family member 1)
- GIMAP1-GIMAP5 (GIMAP1-GIMAP5 readthrough)
- MAP3K3 (mitogen-activated protein kinase kinase kinase 3)
- SLC6A8 (solute carrier family 6 member 8)
- PTPRB (protein tyrosine phosphatase receptor type B)
- LRPPRC (leucine rich pentatricopeptide repeat containing)
- RALY (RALY heterogeneous nuclear ribonucleoprotein)
- C9orf78 (chromosome 9 open reading frame 78)
- GTF2E1 (general transcription factor IIE subunit 1)
- RFC2 (replication factor C subunit 2)
- ELP3 (elongator acetyltransferase complex subunit 3)
- PRKN (parkin RBR E3 ubiquitin protein ligase)
- MAT2A (methionine adenosyltransferase 2A)
- STING1 (stimulator of interferon response cGAMP interactor 1)
- CD300LB (CD300 molecule like family member b)
- RIPOR3 (RIPOR family member 3)
- RFC5 (replication factor C subunit 5)
- HAVCR2 (hepatitis A virus cellular receptor 2)
- USP2 (ubiquitin specific peptidase 2)
- NCOA3 (nuclear receptor coactivator 3)
- ZNF706 (zinc finger protein 706)
- ZC3HAV1L (ZC3HAV1 like)
- ARHGEF15 (Rho guanine nucleotide exchange factor 15)
- THRB (thyroid hormone receptor beta)
- DPH6 (diphthamine biosynthesis 6)
- NFYA (nuclear transcription factor Y subunit alpha)
- MAGI1 (membrane associated guanylate kinase, WW and PDZ domain containing 1)
- TES (testin LIM domain protein)
- MYO1G (myosin IG)
- WDR1 (WD repeat domain 1)
- CKS2 (CDC28 protein kinase regulatory subunit 2)
- TMIGD2 (transmembrane and immunoglobulin domain containing 2)
- MCRIP1 (MAPK regulated corepressor interacting protein 1)
- DNAJB4 (DnaJ heat shock protein family (Hsp40) member B4)
- ANKRD11 (ankyrin repeat domain 11)
- MVB12A (multivesicular body subunit 12A)
- RXRG (retinoid X receptor gamma)
- RXRB (retinoid X receptor beta)
- PFAS (phosphoribosylformylglycinamidine synthase)
- JAML (junction adhesion molecule like)
- ABCA1 (ATP binding cassette subfamily A member 1)
- IQUB (IQ motif and ubiquitin domain containing)
- PIH1D1 (PIH1 domain containing 1)
- SVBP (small vasohibin binding protein)
- KNL1 (kinetochore scaffold 1)
- MTHFD1L (methylenetetrahydrofolate dehydrogenase (NADP+ dependent) 1 like)
- VCP (valosin containing protein)
- UBA1 (ubiquitin like modifier activating enzyme 1)
- PALMD (palmdelphin)
- F5 (coagulation factor V)
- CAPN2 (calpain 2)
- CKS1B (CDC28 protein kinase regulatory subunit 1B)
- HYCC1 (hyccin PI4KA lipid kinase complex subunit 1)
- PDS5B (PDS5 cohesin associated factor B)
- ARPC1B (actin related protein 2/3 complex subunit 1B)
- TGM2 (transglutaminase 2)
- PRMT3 (protein arginine methyltransferase 3)
- PLCB3 (phospholipase C beta 3)
- RBM25 (RNA binding motif protein 25)
- CNBD2 (cyclic nucleotide binding domain containing 2)
- GRIK2 (glutamate ionotropic receptor kainate type subunit 2)
- XRRA1 (X-ray radiation resistance associated 1)
- ABCF2 (ATP binding cassette subfamily F member 2)
- UTP18 (UTP18 small subunit processome component)
- MTOR (mechanistic target of rapamycin kinase)
- CCT8 (chaperonin containing TCP1 subunit 8)
- PTPRH (protein tyrosine phosphatase receptor type H)
- ANXA6 (annexin A6)
- ANLN (anillin, actin binding protein)
- AHCY (adenosylhomocysteinase)
- UNC119 (unc-119 lipid binding chaperone)
- NR5A1 (nuclear receptor subfamily 5 group A member 1)

Gene list: BRK
